# ABalpaappa

Organism: Caenorhabditis elegans
Source: WormBase anatomy annotations

embryonic cell

Genes expressed here (3):
- hcp-3 (Histone H3-like centromeric protein hcp-3): uncertain, WBPaper00005281
- elt-6 (Transcription factor elt-6): WBPaper00004833
- egl-18 (Putative transcription factor egl-18): WBPaper00004833

Genes expressed here: WBPaper00040986 (6):
attf-4 myrf-2 R144.3 rad-54.L2 saeg-2 zip-8

Identifier: WBbt:0006432
Parent terms: is a embryonic cell
